microRNA set: CAAAAUC
Species: Homo sapiens
Database: miEAA, miRBase Seed family mature

microRNAs (1):
- hsa-miR-8063
